Disease: motor peripheral neuropathy
Species: Mus musculus
Database: Rat Genome Database disease ontology annotations
Description: A neuropathy that is characterized by inflammation or degeneration of the peripheral motor nerves.
Identifier: DOID:2477
Synonyms: hereditary motor and sensory neuropathies; hereditary motor and sensory neuropathy; HMSN; HSMN; HSMN - hereditary sensory and motor neuropathy; neuropathic muscular atrophy
Parent terms: is a neuropathy; is a Nervous System Heredodegenerative Disorders
Child terms with annotated genes: Alstrom syndrome (4); SPOAN syndrome (1); hereditary neuropathy with liability to pressure palsies (2); autosomal recessive sensory neuropathy with spastic paraplegia (1); autosomal dominant distal hereditary motor neuronopathy 7 (1); sensory ataxic neuropathy, dysarthria, and ophthalmoparesis (5); Refsum disease (12); Charcot-Marie-Tooth disease (138); hereditary spastic paraplegia (301); Giant Axonal Neuropathy (2); Hereditary Motor and Sensory Neuropathy, Okinawa Type (1); Slowed Nerve Conduction Velocity, Autosomal Dominant (1); PERIPHERAL MOTOR NEUROPATHY, CHILDHOOD-ONSET, BIOTIN-RESPONSIVE (1)
Further genes annotated only to more specific terms: 427
Evidence codes: IAGP association of genotype and phenotype; ISO sequence orthology

Genes annotated directly (11):
- Wnk1 (WNK lysine deficient protein kinase 1): ISO from ClinVar PMID:25741868
- Drp2 (dystrophin related protein 2): ISO from ClinVar PMID:25741868
- Sh3tc2 (SH3 domain and tetratricopeptide repeats 2): ISO from ClinVar PMID:25741868
- Prx (periaxin): ISO from CTD
- Rfc1 (replication factor C (activator 1) 1): ISO from CTD PMID:30926972
- Pmp22 (peripheral myelin protein 22): ISO from CTD PMID:17701891
- Egr2 (early growth response 2): ISO from CTD; ISO PMID:10369870; ISO PMID:11523566
- Mpz (myelin protein zero): ISO from CTD
- Stmn2 (stathmin-like 2): IAGP from MouseDO
- Slc12a6 (solute carrier family 12, member 6): IAGP from MouseDO
- Amacr (alpha-methylacyl-CoA racemase): ISO from CTD PMID:10655068
